# HDHD5

Organism: Homo sapiens
Source: miEAA, miRTarBase mature

microRNAs (5):
hsa-miR-16-5p, hsa-miR-193b-3p, hsa-miR-155-5p, hsa-miR-324-3p, hsa-miR-484
